congenital nongoitrous hypothyroidism 4
Rattus norvegicus, Alliance of Genome Resources disease annotations

A congenital hypothyroidism characterized by a permanent thyroid deficiency present at birth and resulting from deficiency in TSH synthesis that has material basis in homozygous mutation in the TSHB gene on chromosome 1p13.

Identifier: DOID:0070123
Synonyms: CHNG4; deficiency of thyroid-stimulating hormone; ISOLATED THYROID-STIMULATING HORMONE DEFICIENCY; isolated thyrotropin deficiency; pituitary cretinism; TSHB-RELATED CONDITION
Parent terms: is a autosomal recessive disease; is a Congenital Nongoitrous Hypothyroidism
Evidence codes: IEA electronic annotation

Associated genes (1):
- Tshb (thyroid stimulating hormone subunit beta): implicated via orthology, IEA based on TSHB (Hsa)
